# Gilles de la Tourette syndrome

Organism: Rattus norvegicus
Source: Alliance of Genome Resources disease annotations
Evidence codes: IEA electronic annotation; IEP expression pattern

A tic disorder that is characterized by multiple physical (motor) tics and at least one vocal (phonic) tic present for more than a year.

Associated genes (9):
- Baiap2 (BAR/IMD domain containing adaptor protein 2): implicated via orthology, IEA based on BAIAP2 (Hsa)
- Drd2 (dopamine receptor D2): marker, IEP PMID:19467315; IEP PMID:22876458
- Drd4 (dopamine receptor D4): implicated via orthology, IEA based on DRD4 (Hsa)
- Hcn4 (hyperpolarization activated cyclic nucleotide-gated potassium channel 4): implicated via orthology, IEA based on HCN4 (Hsa)
- Hdc (histidine decarboxylase): implicated via orthology, IEA based on Hdc (Mmu); IEA based on HDC (Hsa)
- Met (MET proto-oncogene, receptor tyrosine kinase): implicated via orthology, IEA based on Met (Mmu)
- Slc6a3 (solute carrier family 6 member 3): implicated via orthology, IEA based on Slc6a3 (Mmu)
- Slitrk1 (SLIT and NTRK-like family, member 1): implicated via orthology, IEA based on SLITRK1 (Hsa), Slitrk1 (Mmu)
- Tdo2 (tryptophan 2,3-dioxygenase): implicated via orthology, IEA based on TDO2 (Hsa)

Identifier: DOID:11119
Synonyms: chronic motor and vocal tic disorder; combined multiple motor and vocal tic disorder; Gilles de la Tourette's disease; Gilles De La Tourette's Syndrome; GTS; Guinon's disease
Parent terms: is a syndrome; is a tic disorder; is a basal ganglia disease; is a Nervous System Heredodegenerative Disorders
